# spoke

Organism: Homo sapiens
Source: Harmonizome dataset GeneRIF Biological Term Annotations
Set type: biological term
Association: gene-biological term associations from literature-supported statements describing functions of genes
Measurement: association by literature curation

Genes (8):
- MAPK1 (mitogen-activated protein kinase 1)
- BRCA1 (BRCA1 DNA repair associated)
- BRCA2 (BRCA2 DNA repair associated)
- CCDC39 (coiled-coil domain 39 molecular ruler complex subunit)
- RSPH1 (radial spoke head component 1)
- CCDC40 (coiled-coil domain 40 molecular ruler complex subunit)
- MAPK3 (mitogen-activated protein kinase 3)
- RSPH3 (radial spoke head 3)
